# KEGG_MEDICUS_VARIANT_VHL_MUTATION_TO_HIF_2_SIGNALING_PATHWAY

Organism: Homo sapiens
Source: MSigDB 2026.2.Hs, KEGG MEDICUS pathways

Pathway Definition from KEGG: (VHL*+RBX1+ELOC+ELOB+CUL2) // EPAS1 == ARNT => (VEGFA,CXCL8,GLUT1,EPO). VHL mutation to HIF-2 signaling pathway. Pathway ID: N01873. Pathway type: Variant. Pathway class: nt06542 HIF signaling.

Members (11):
ARNT CUL2 CXCL8 ELOB ELOC EPAS1 EPO RBX1 SLC2A1 VEGFA VHL

Exact source: N01873
